positive regulation of collagen biosynthetic process
Homo sapiens, Gene Ontology annotations

Any process that activates or increases the frequency, rate or extent of the chemical reactions and pathways resulting in the formation of collagen, any of a group of fibrous proteins of very high tensile strength that form the main component of connective tissue in animals.

Identifier: GO:0032967
Synonyms: positive regulation of collagen anabolism; positive regulation of collagen biosynthesis; positive regulation of collagen formation; positive regulation of collagen synthesis
Parent terms: is a positive regulation of biosynthetic process; is a positive regulation of collagen metabolic process; is a regulation of collagen biosynthetic process
Regulates: positively regulates collagen biosynthetic process
Aspect: biological process
Evidence codes: IDA direct assay; IEA electronic annotation; IGI genetic interaction; IMP mutant phenotype; ISS sequence or structural similarity

Genes annotated directly (17):
- AMELX (amelogenin X-linked): involved in, ISS PMID:1734713
- BMP4 (bone morphogenetic protein 4): involved in, IDA PMID:17720811
- CREB3L1 (cAMP responsive element binding protein 3 like 1): involved in, IDA PMID:25310401
- F2 (coagulation factor II, thrombin): involved in, IDA PMID:9639571
- F2R (coagulation factor II thrombin receptor): involved in, IDA PMID:9639571
- LARP6 (La ribonucleoprotein 6, translational regulator): involved in, IMP PMID:21746880
- MIR149 (microRNA 149): involved in, ISS (occurs in fibroblast)
- PRDX5 (peroxiredoxin 5): involved in, IDA (occurs in tendon cell) PMID:15276323
- RGCC (regulator of cell cycle): acts upstream of, IDA PMID:19158077
- RUNX1 (RUNX family transcription factor 1): involved in, ISS
- SCX (scleraxis bHLH transcription factor): involved in, ISS
- SERPINF2 (serpin family F member 2): involved in, IDA PMID:17958745; IEA
- SUCO (SUN domain containing ossification factor): involved in, ISS; IEA
- TGFB1 (transforming growth factor beta 1): involved in, IMP PMID:11158066; IDA PMID:19734317; IDA (occurs in fibroblast of the aortic adventitia) PMID:22269326; IGI with RNAcentral:URS000024463E_9606 (occurs in fibroblast of the aortic adventitia; part of cellular response to transforming growth factor beta stimulus) PMID:22269326; 2 more
- TGFB3 (transforming growth factor beta 3): involved in, IMP PMID:11158066
- VIM (vimentin): involved in, IMP PMID:21746880
- WNT4 (Wnt family member 4): involved in, IDA PMID:17720811

Genes annotated directly: involved in, IEA (7):
SERPINB7, ITGA2, CBX8, DDR2, UCN, MYB, INHBA
